metabolic process (GO:0008152)
Mus musculus, miEAA, GO Annotations indirect mature

microRNAs (15):
mmu-miR-1195, mmu-miR-1199-5p, mmu-miR-149-5p, mmu-miR-181a-5p, mmu-miR-19b-3p, mmu-miR-223-3p, mmu-miR-24-3p, mmu-miR-26a-5p, mmu-miR-301b-3p, mmu-miR-3089-5p, mmu-miR-3470a, mmu-miR-381-3p, mmu-miR-5106, mmu-miR-539-3p, mmu-miR-804
